# ZNF445 (zinc finger protein 445)

Organism: Homo sapiens
Source: ChEA3 tissue library, other lower GI
Content: genes co-expressed with the factor in samples of this tissue

Co-expressed genes (300):
BPTF, RP11-124L9.2, NOPCHAP1, BAZ2B, KMT2C, MGA, CHD2, KMT2A, CLN5, ZNF562, THADA, ARID1B, TIGD1, FGF13, RP11-631M6.3, ADAM32, MACF1, RP11-1264N5.1, TMEM14EP, ALMS1, MBD5, KYNU, SZT2, MDN1, UTRN,
SHOC1, SYNE1, SON, RNF138P1, AC008072.1, VPS13B, ZNF333, GADL1, FBXO15, RPAP2, RP1-37M3.8, SPATA6L, PSMD10P1, SHPRH, RP11-775J23.2, TET2, CTD-2554C21.2, MARK2P8, ZNF471, CCDC169, HERC1, TAS2R30, SMAD2, BIRC6, SMG1,
TTC7B, ASH1L, MYO9A, NSD1, INTU, DDX18P5, HYDIN2, CPLANE1, MMS22L, USP34, RP11-455G16.1, ERVW-1, CYP46A1, RP11-329J18.4, ZC3H11D, SETD5, STARD9, SACK1A, UNC80, AC124312.1, PLEKHA5, RP11-474L11.5, RP11-631M21.7, USP17L7, RALGAPA1,
INTS6, RP11-484L7.2, TAS2R3, RP11-351O1.4, AP004289.1, RP11-393I2.2, RP11-274J7.3, TRAPPC3L, KIAA0825, PHB1P2, UBR5, PCM1, CCDC144BP, SMG1P3, TPH2, ANKRD17, CYB5R4, ZNF280D, NFX1, NF1, KLRD1, AP000769.1, B4GALNT2, RP11-317B17.4, RP11-157K17.5,
RP11-767N6.2, TPR, RP11-453N18.1, MAPK6P3, NANOGP5, CFAP69, ATM, RP4-591B8.2, DDHD1, LCLAT1, TNRC6B, LHFPL5, KANSL1, AC006994.1, TP53BP1, XRCC2, MYCBP2, RP11-539G18.1, PRDX3P4, AP002962.1, ADGRA3, WTIP, AC092881.1, RP11-749H20.3, RP11-315D13.1,
PDHA1P1, WDFY3, ZNF292, TAS2R64P, ZNF460, SPG11, UBE2CP1, AC096921.2, TAS2R13, AL023806.1, ZBED6, AC109631.1, CHD8, SLC2A3P4, AC000367.1, RP11-182I10.2, RP11-432B6.1, ZNF37A, ZBTB37, PRR14L, SCART1, TRPS1, SETD2, JMJD1C, FAM228B,
ARIH1, PHF14, DST, RP11-39E3.5, CACNA1D, WFDC12, SRD5A1, SNRPGP18, AC104058.1, RP11-95J11.1, ZNF451, DOCK7, NCOR1, PRELID1P3, CHCHD4P5, REL, PTCH2, MDM4, AC159540.14, HRNR, CCDC125, ZNF638, SECISBP2, TMC2, DDX18P1,
GOLGB1, RP11-801G16.2, RPL36AP41, FRK, FCRL5, PATE4, RP11-536C10.3, BLTP1, KCNB1, RP11-52I18.1, SETP10, CCDC144A, RP11-177N22.2, RP11-22B10.3, RP4-620E11.4, VPS13D, ZNF121, ATP6V1G1P4, WDPCP, RP11-75A9.3, LRBA, MED13L, AP004290.1, RP11-506H20.2, EFHC1,
RP11-180P8.4, FOCAD, DYNC2H1, RAB11FIP1P1, SMG1P1, VPS13C, ZNF587B, CFLAR, RP11-809N8.6, ZNF670-ZNF695, KDM5A, HSPE1P11, COA1, AL138479.3, BLOC1S5-TXNDC5, RP11-680L20.1, POU5F2, OPHN1, CCDC122, RP11-420A21.1, ARID2, ANKRD36, PRH2, NDUFA3P2, VCAN,
SCAF8, DNAH14, RP11-162A12.3, ZNF347, BRWD1, PHF3, UGGT2, ZBTB20, RIF1, KAT6A, TASOR2, HMGB3P9, LRIG2, YLPM1, ERCC6L2, MTAP, MIPOL1, RTTN, DELEC1, BOD1L1, YEATS2, GTF2F2P1, CFL1P1, AGO3, ITPR2,
ATP6V0E1P1, RPL23AP50, TECRL, ZNF264, NEGR1, KCNV1, SFXN2, RP11-95I19.2, IGFL4, ALPK1, OSTCP8, RP11-767L7.2, AKR1B15, RP11-86K22.1, RP11-508N12.3, CTD-2540L5.9, RPL7P14, IQCF3, TUBB8P1, RNF213, HELB, BDP1, MLH3, SRMP2, ASB3,
PRDM7, KMT2E, ZSCAN30, RP11-108A14.2, RAD17P2, MKRN5P, AC002400.1, DUTP7, ATF7IP, GTF2I, EYA3, RPL31P58, CTC-250P20.1, RP11-117N2.2, FAM241A, NIPBL, CLASP2, TAS2R18P, SERPINA10, CNTRL, PRDM5, PHF20L1, RP11-330C7.3, PRKDC, MAGI2
